# Rubinstein-Taybi syndrome

Organism: Homo sapiens
Source: Enrichr library Rare Diseases AutoRIF ARCHS4 Predictions
Set type: genes associated with a disease
Resource: https://amp.pharm.mssm.edu/geneshot/

Genes (200):
ILF3, TRIP12, PRPF8, SRCAP, ARHGAP21, DENND5A, MKI67, UBTF, STRN, HTT, CPSF7, PCNX3, CIC, EIF4G3, HNRNPU, UBR5, GSK3B, DDX17, YLPM1, DST, TRAPPC10, NF1, SREBF2, NOP9, DDX42,
SPEN, UBR4, PHRF1, ARHGAP35, TRRAP, SYNGAP1, KMT2B, SPTBN1, RPTOR, SETD1A, RP11-1212A22.1, ZBTB12, TNRC18, SP1, CHD6, NR2C2, WDFY3, FAM168A, WDR26, ABL1, CHD3, HERC2, GTF2I, SYNE2, ZC3H7B,
PRR12, KMT2A, EIF4G1, ANKRD11, SBF1, KPNB1, ZNF704, LARP1, QKI, MAML1, BOD1L1, INTS3, INPPL1, PRKDC, SRRM2, TMEM131, SKI, TNRC6A, USP34, NUP153, HNRNPUL1, KHSRP, PCNX1, KMT2D, MACF1,
MED12, CHD4, SFPQ, DYNC1H1, MYH9, HNRNPL, RP11-958N24.1, BRD2, HUWE1, WNK1, EEF2, CDC42BPB, SNRNP200, ANKRD52, MEGF8, SEC16A, TCF20, ATN1, MTCL2, USP24, ZNF592, AFF4, HCFC1, PRRC2A, CLASP1,
UBP1, RNF169, PTPRS, TASOR2, GTF3C1, SMARCD1, SMARCC2, ANKRD17, KMT2C, HERC1, NSD1, KDM2A, ZCCHC14, KDM3B, UTRN, TEAD1, EP300, MPRIP, KAT6A, DIDO1, RAI1, RBM33, ZMIZ1, ZNF609, GATAD2B,
NUFIP2, MCM3AP, TAOK2, SMG6, BAZ2A, NSD2, HNRNPA0, BIRC6, INCENP, EPB41L2, ZSWIM8, LMNB1, SUPT6H, FAM168B, WASH5P, HDLBP, MTOR, INTS1, MAP4K4, SPTAN1, HP1BP3, DCHS1, PANK3, TET3, POGZ,
DVL3, SMG1, ACIN1, IGF2R, TNPO2, NFAT5, ARHGEF11, VPS13D, PKD1P1, EP400, AFDN, MED13, NCOR2, CKAP5, POLE, POLR2A, GBF1, RERE, ARID1A, SEPTIN9, CNOT1, GCN1, MYCBP2, CABIN1, PRRC2B,
RALGAPB, POM121, BLTP1, PBX2, KDM5C, SF1, RANBP2, ASXL1, NEO1, TAOK1, NUMA1, FUS, MED13L, TRIO, HECTD4, SACS, LENG8, ERBIN, UGGT1, BLTP2, CREBBP, PLCG1, NOTCH2, ATXN2L, DIP2B
